retinitis pigmentosa 51
Rattus norvegicus, Rat Genome Database disease ontology annotations

A retinitis pigmentosa that has material basis in mutation in the TTC8 gene on chromosome 14q31.

Identifier: DOID:0110398
Synonyms: RP51
Parent terms: is a retinitis pigmentosa
Evidence codes: ISO sequence orthology

Genes annotated directly (1):
- Ttc8 (tetratricopeptide repeat domain 8): ISO from OMIM; ISO from ClinVar PMID:16308660
